# TG(18:3(6Z,9Z,12Z)/18:0/20:4(8Z,11Z,14Z,17Z))

Organism: Homo sapiens
Source: Harmonizome dataset HMDB Metabolites of Enzymes
Set type: metabolite
Association: protein-metabolite associations by manual literature curation
Measurement: association by literature curation

Genes (34):
MTTP, SLC27A1, MGLL, APOB, PNPLA4, PNPLA3, CES1, CD36, CEL, LIPC, APOA1, PNLIP, DGAT1, CPT1B, MOGAT1, APOA4, MOGAT3, CPT2, MOGAT2, LPL, LIPA, P4HB, LIPE, LIPF, CETP,
CPT1A, PLB1, APOA5, APOC3, PNLIPRP2, DGAT2, APOE, PNLIPRP1, LIPG

Link: http://www.hmdb.ca/metabolites/HMDB52896
